Organism: Homo sapiens
Source: Enrichr library ARCHS4 TFs Coexp
Set type: genes whose expression correlates most with the named gene across public RNA-seq samples
Resource: http://amp.pharm.mssm.edu/archs4

Genes (299):
AC000095.12, AC000367.1, AC004987.9, AC130709.1, ACKR5, ACSBG2, ACTL7A, ACTL7B, ACTRT2, ADAM6, AKAP4, AKNAD1, AL121578.7, AL356053.1, ANKRD30BP3, ANKRD53, ANTXRL, ATXN3L, AXDND1, BOD1L2, BPIFA3, C10orf120, C10orf62, C11orf42, C16orf78,
C16orf82, C1orf94, C20orf141, C20orf173, C21orf140, C2orf78, C3orf22, CABS1, CALR3, CAPZA3, CBY2, CCDC179, CCDC185, CCDC188, CCDC196, CCDC54, CCDC63, CFAP144P1, CH507-42P11.2, CIMAP1D, CLK2P1, CPAP, CRISP2, CST13P, CTA-246H3.8,
CTAGE1, CTB-134H23.2, CTC-441N14.4, CTC-479C5.6, CTD-2568A17.1, CXorf51B, CYLC1, CYP11B1, DBIL5P, DIS3L, DNAJB3P, DNAJB7, DNAJB8, DRICH1, DUSP21, ELOA2, EQTN, ERICH2, ETNK2, EVX2, FAM153A, FAM153B, FAM186A, FAM187B, FAM209A,
FAM209B, FAM238B, FNDC8, FSCB, FUNDC2P2, GARIN1A, GARIN1B, GARIN2, GARIN3, GARIN4, GARIN5B, GARIN6, GAS2L1P2, GIGYF2, GOLGA2P6, GOLGA2P9, GOLGA6A, GOLGA6B, GOLGA6C, GOLGA6D, GOLGA6L1, GOLGA6L10, GOLGA6L17P, GOLGA6L2, GOLGA6L22,
GOLGA6L3P, GOLGA6L5P, GOLGA6L6, GOLGA6L7, GOLGA8F, GOLGA8G, GOLGA8K, GOLGA8O, GOLGA8T, GTF2IP12, GTF2IP13, GTF2IP20, GTSF1L, H1-7, H1-9P, HLA-F, HMGB4, HOMER2P1, HOMER2P2, HSFY1, HSFY1P1, HSFY2, HSPA1L, IQCF4P, KIF2B,
LELP1, LMNTD2, LOXHD1, LRRC74A, LRTM3, MARCHF10, MEX3B, MISFA, MROH5, MROH7, MS4A14, MS4A6E, MYH16, NCOR1P1, NPIPB4, NPIPB6, NSUN4, NT5DC4, ODF1, OR11H7, OR11K1P, OR2H1, OR5E1P, OR7E104P, OR7E156P,
PCSK4, PGK2, PLCZ1, POLR1HASP, PPP1R2C, PRM1, PRM2, PRM3, PRR30, PRSS37, PRSS58, RAD21L1, RGPD3, RGS22, RNASE11, RNASEH1P2, RNF133, RNF148, RNF151, RP11-100G15.12, RP11-1023L17.2, RP11-104H15.12, RP11-114H24.2, RP11-124L9.2, RP11-1379J22.7,
RP11-147L13.7, RP11-160C18.2, RP11-244K5.6, RP11-24M17.5, RP11-266L9.3, RP11-294C11.11, RP11-360D2.1, RP11-384K6.6, RP11-402G3.5, RP11-403F21.4, RP11-404K5.2, RP11-457D20.2, RP11-483E23.2, RP11-486O13.5, RP11-526D8.7, RP11-566K19.5, RP11-578F21.4, RP11-613H2.1, RP11-726G1.1, RP11-727F15.14, RP11-798K23.3, RP11-814E24.1, RP11-823P9.3, RP11-848G14.5, RP11-91K8.4,
RP11-974F13.5, RP11-98J23.1, RP13-254B10.1, RP3-499B10.3, RP4-816N1.8, RP5-1042K10.12, RP5-860F19.8, RPL17P43, RPS6P21, SEPTIN4, SLC6A10P, SLFNL1, SMCP, SMKR1, SOFU1, SOX30, SPACA4, SPAM1, SPANXC, SPANXD, SPANXN1, SPANXN2, SPANXN4, SPANXN5, SPATA12,
SPATA3, SPATA31A1, SPATA31A5, SPATA31C1, SPATA31C2, SPATA31D1, SPATA31D3, SPATA31D4, SPATA31D5P, SPATA31E1, SPATA31F1, SPATA31F2P, SPATA31H1, SPATA32, SPATC1, SPDYE10, SPEM1, SPEM2, SPMAP1, SPMIP9, SPPL2C, SPZ1, SRRM5, ST6GALNAC2, STPG3,
SUMO1P1, TBATA, TBC1D26, TBC1D28, TBC1D29P, TBC1D3, TBC1D3B, TBC1D3G, TCP11, TEX26, TEX38, TEX44, TEX55, TEX56P, TMCO2, TMCO5A, TMCO5B, TMEM191A, TMEM191B, TMEM191C, TMEM31, TNP1, TNP2, TP53TG3D, TP53TG5,
TPD52L3, TPPP2, TRIM17, TRIM42, TRMT5, TSKS, TSPAN16, TSSK1B, TSSK2, TSSK3, TSSK6, TTLL8, TXNDC2, U51561.1, UBE2U, UBL4B, UBQLN3, UBQLNL, VN1R2, VN1R32P, ZDHHC19, ZNF513, ZP3RP, ZSWIM9

Set: EVX1 human tf ARCHS4 coexpression
